ZANAMIVIR
Homo sapiens, Probes & Drugs

Targets (4):
- NEU3 (neuraminidase 3): biochemical pActivity 5.4; cellular pActivity 5.13
- XK (X-linked Kx blood group antigen, Kell and VPS13A binding protein): inhibitor; biochemical pActivity 8.47; drug target
- NEU2 (neuraminidase 2): inhibitor; biochemical pActivity 5.18; cellular pActivity 4.8
- NEU4 (neuraminidase 4): biochemical pActivity 4.33
